# NDUFB6

Organism: Homo sapiens
Source: miEAA, miRTarBase mature

microRNAs (11):
hsa-miR-10a-5p, hsa-miR-125a-5p, hsa-miR-1277-5p, hsa-miR-186-5p, hsa-miR-222-5p, hsa-miR-3914, hsa-miR-495-3p, hsa-miR-545-5p, hsa-miR-5579-5p, hsa-miR-5583-3p, hsa-miR-5688
